# Megakaryocytes in Spleen

Organism: Homo sapiens
Source: Enrichr library Descartes Cell Types and Tissue 2021
Set type: marker genes of a cell type
Resource: https://descartes.brotmanbaty.org/bbi/human-gene-expression-during-development/

Genes (144):
- NEXN (nexilin F-actin binding protein)
- TUBE1 (tubulin epsilon 1)
- LINC00504 (long independently transcribed non-coding RNA 504)
- CCDC13 (coiled-coil domain containing 13)
- SLC9A1 (solute carrier family 9 member A1)
- SLC2A3 (solute carrier family 2 member 3)
- CMTM5 (CKLF like MARVEL transmembrane domain containing 5)
- F2RL3 (F2R like thrombin or trypsin receptor 3)
- CATSPER2P1 (CATSPER2 pseudogene 1)
- DSCR9 (Down syndrome critical region 9)
- LY6G6F (lymphocyte antigen 6 family member G6F)
- MCF2L (MCF.2 cell line derived transforming sequence like)
- ADORA2A (adenosine A2a receptor)
- RAP1B (RAP1B, member of RAS oncogene family)
- ZNF691 (zinc finger protein 691)
- SNAI3-AS1 (SNAI3 antisense RNA 1)
- SLC37A1 (solute carrier family 37 member 1)
- MYPN (myopalladin)
- ANKRD55 (ankyrin repeat domain 55)
- ANOS2P (anosmin 2, pseudogene)
- HSD17B7P2 (hydroxysteroid 17-beta dehydrogenase 7 pseudogene 2)
- ITGB3 (integrin subunit beta 3)
- SUGT1P2 (SUGT1 pseudogene 2)
- MYO18B (myosin XVIIIB)
- NME9 (NME/NM23 family member 9)
- ASAP2 (ArfGAP with SH3 domain, ankyrin repeat and PH domain 2)
- AKAP19 (A-kinase anchoring protein 19)
- COLEC11 (collectin subfamily member 11)
- H2AC6 (H2A clustered histone 6)
- HPSE (heparanase)
- PLEKHA8P1 (pleckstrin homology domain containing A8 pseudogene 1)
- LTBP1 (latent transforming growth factor beta binding protein 1)
- SCN1A (sodium voltage-gated channel alpha subunit 1)
- RAB37 (RAB37, member RAS oncogene family)
- RGS18 (regulator of G protein signaling 18)
- RAD9B (RAD9 checkpoint clamp component B)
- SELP (selectin P)
- ATP6V0D2 (ATPase H+ transporting V0 subunit d2)
- TMEM91 (transmembrane protein 91)
- EGF (epidermal growth factor)
- COL6A4P2 (collagen type VI alpha 4 pseudogene 2)
- RSU1 (Ras suppressor protein 1)
- RAB3C (RAB3C, member RAS oncogene family)
- KCNK1 (potassium two pore domain channel subfamily K member 1)
- EGR3 (early growth response 3)
- MYO3B (myosin IIIB)
- RASA3 (RAS p21 protein activator 3)
- CD226 (CD226 molecule)
- LINC00299 (long independently transcribed non-coding RNA 299)
- ELOVL7 (ELOVL fatty acid elongase 7)
- MFAP3L (microfibril associated protein 3 like)
- LINC00964 (long independently transcribed non-coding RNA 964)
- COL24A1 (collagen type XXIV alpha 1 chain)
- GLI4 (GLI family zinc finger 4)
- USH2A (usherin)
- C4orf33 (chromosome 4 open reading frame 33)
- CFAP45 (cilia and flagella associated protein 45)
- IRS2 (insulin receptor substrate 2)
- CXCL3 (C-X-C motif chemokine ligand 3)
- PTCRA (pre T cell antigen receptor alpha)
- SLC60A2 (solute carrier family 60 member 2)
- EFCAB8 (EF-hand calcium binding domain 8)
- NAA80 (N-alpha-acetyltransferase 80, NatH catalytic subunit)
- SETD6 (SET domain containing 6, protein lysine methyltransferase)
- PROSER2 (proline and serine rich 2)
- STX1B (syntaxin 1B)
- GNAZ (G protein subunit alpha z)
- TMEM40 (transmembrane protein 40)
- MPIG6B (megakaryocyte and platelet inhibitory receptor G6b)
- ADCY6 (adenylate cyclase 6)
- ZFHX2 (zinc finger homeobox 2)
- NBPF20 (NBPF member 20)
- NBEAL2 (neurobeachin like 2)
- MED12L (mediator complex subunit 12L)
- EFHC2 (EF-hand domain containing 2)
- DNMT3B (DNA methyltransferase 3 beta)
- THBS1 (thrombospondin 1)
- DENND2C (DENN domain containing 2C)
- FXYD5 (FXYD domain containing ion transport regulator 5)
- PPBP (pro-platelet basic protein)
- LAT (linker for activation of T cells)
- ING5 (inhibitor of growth family member 5)
- DGKG (diacylglycerol kinase gamma)
- LANCL3 (LanC like family member 3)
- GP1BA (glycoprotein Ib platelet subunit alpha)
- PRKAR2B (protein kinase cAMP-dependent type II regulatory subunit beta)
- ZNF658 (zinc finger protein 658)
- COL11A2 (collagen type XI alpha 2 chain)
- MPP7 (MAGUK p55 scaffold protein 7)
- PF4 (platelet factor 4)
- RUFY1 (RUN and FYVE domain containing 1)
- LRRC37A5P (leucine rich repeat containing 37 member A5, pseudogene)
- TREML1 (triggering receptor expressed on myeloid cells like 1)
- DYNC1I1 (dynein cytoplasmic 1 intermediate chain 1)
- KBTBD12 (kelch repeat and BTB domain containing 12)
- KIAA0513 (KIAA0513)
- ACTN1 (actinin alpha 1)
- CDC14B (cell division cycle 14B)
- MYOM1 (myomesin 1)
- MPL (MPL proto-oncogene, thrombopoietin receptor)
- RNU1-134P (RNA, U1 small nuclear 134, pseudogene)
- DNM3 (dynamin 3)
- IRAG1 (inositol 1,4,5-triphosphate receptor associated 1)
- CNST (consortin, connexin sorting protein)
- VCL (vinculin)
- XIRP2 (xin actin binding repeat containing 2)
- XYLT2 (xylosyltransferase 2)
- RBPMS2 (RNA binding protein, mRNA processing factor 2)
- CLEC1B (C-type lectin domain family 1 member B)
- KCNQ4 (potassium voltage-gated channel subfamily Q member 4)
- LINC00989 (long independently transcribed non-coding RNA 989)
- CACNG7 (calcium voltage-gated channel auxiliary subunit gamma 7)
- ELAPOR2 (endosome-lysosome associated apoptosis and autophagy regulator family member 2)
- PLCB4 (phospholipase C beta 4)
- TUBA8 (tubulin alpha 8)
- GP9 (glycoprotein IX platelet)
- PSMD6-AS2 (PSMD6 antisense RNA 2)
- SAXO6 (stabilizer of axonemal microtubules 6)
- ALOX12 (arachidonate 12-lipoxygenase, 12S type)
- HTR2A (5-hydroxytryptamine receptor 2A)
- NOS1AP (nitric oxide synthase 1 adaptor protein)
- F13A1 (coagulation factor XIII A chain)
- ITGA2B (integrin subunit alpha 2b)
- GP6 (glycoprotein VI platelet)
- SRC (SRC proto-oncogene, non-receptor tyrosine kinase)
- WFDC1 (WAP four-disulfide core domain 1)
- CDC20B (cell division cycle 20B)
- INHBA-AS1 (INHBA antisense RNA 1)
- PLEK (pleckstrin)
- NEXN-AS1 (NEXN antisense RNA 1)
- NLK (nemo like kinase)
- TTC39B (tetratricopeptide repeat domain 39B)
- RPS15AP6 (ribosomal protein S15a pseudogene 6)
- MMRN1 (multimerin 1)
- LGALSL (galectin like)
- PROSER2-AS1 (PROSER2 antisense RNA 1)
- LIPH (lipase H)
- PDE5A (phosphodiesterase 5A)
- RRP9 (ribosomal RNA processing 9, U3 small nucleolar RNA binding protein)
- RAB27B (RAB27B, member RAS oncogene family)
- GABRE (gamma-aminobutyric acid type A receptor subunit epsilon)
- RADIL (Rap associating with DIL domain)
- GNB5 (G protein subunit beta 5)
- TYW2 (tRNA wybutosine-synthesizing protein 2)
